# specific language impairment

Organism: Rattus norvegicus
Source: Rat Genome Database disease ontology annotations
Evidence codes: ISO sequence orthology

A language disorder characterized by difficulty in language acquisition despite otherwise normal development and in the absence of any obvious explanatory factors.

Genes annotated directly (1):
- Cntnap2 (contactin associated protein 2): susceptibility, ISO PMID:18987363

Further genes annotated to more specific terms (1):
- Tm4sf20 (transmembrane 4 L six family member 20)

Identifier: DOID:0060244
Synonyms: specific language disorder; specific language disorders
Parent terms: is a Language Development Disorders
Child terms with annotated genes: Specific Language Impairment 5 (1)
